ENCEPHALOPATHY, ACUTE, INFECTION-INDUCED (HERPES-SPECIFIC), 10
Rattus norvegicus, Rat Genome Database disease ontology annotations

Identifier: DOID:9002973
Synonyms: ENCEPHALOPATHY, ACUTE, INFECTION-INDUCED (HERPES-SPECIFIC), SUSCEPTIBILITY TO, 10; HERPES SIMPLEX ENCEPHALITIS, SUSCEPTIBILITY TO, 7; IIAE10
Parent terms: is a Herpes Simplex Encephalitis; is a brain disease
Evidence codes: ISO sequence orthology

Genes annotated directly (1):
- Snora31 (small nucleolar RNA, H/ACA box 31): susceptibility, ISO from OMIM
